Structure: NSMR
Species: Caenorhabditis elegans
Database: WormBase anatomy annotations
Description: Pharyngeal neurosecretory motorneuron, contain serotonin
Identifier: WBbt:0004446
Parent terms: is a NSM

Genes expressed here (64):
- unc-86 (Transcription factor unc-86): WBPaper00001357; WBPaper00044605; WBPaper00053860; 2 more
- twk-46 (Two pore potassium channel protein sup-9): WBPaper00045974
- spp-12 (Saposin B-type domain-containing protein): WBPaper00041035
- mig-10 (Abnormal cell migration protein 10): WBPaper00041797
- nhr-239 (Nuclear receptor domain-containing protein): uncertain, WBPaper00041200
- nlp-3 (Neuropeptide-Like Protein): WBPaper00004975; WBPaper00044605; WBPaper00056096
- hlh-3 (Helix-loop-helix protein 3): WBPaper00053860
- del-7 (Acid-sensing ion channel 1-like): WBPaper00055961
- ncam-1 (NCAM (neural cell adhesion molecule) homolog): WBPaper00033047
- lin-41 (Protein lin-41): WBPaper00061922
- mgl-2 (G-protein coupled receptors family 3 profile domain-containing protein): WBPaper00046658
- exc-7 (RRM domain-containing protein): WBPaper00058767
- goa-1 (Guanine nucleotide-binding protein G(o) subunit alpha): WBPaper00002141
- mpz-1 (PDZ domain-containing protein): WBPaper00055646; WBPaper00028370
- qdpr-1 (Dihydropteridine reductase): WBPaper00046585
- srab-4 (Serpentine Receptor, class AB (Class A-like)): WBPaper00024667
- pfk-1.1 (ATP-dependent 6-phosphofructokinase 1): WBPaper00049486
- cat-4 (GTP cyclohydrolase 1): WBPaper00005354; WBPaper00046585
- nlp-13 (Neuropeptide-Like Protein): WBPaper00004975; WBPaper00044605
- ser-4 (G-protein coupled receptors family 1 profile domain-containing protein): WBPaper00041535; WBPaper00062573
- gpla-1 (Bursicon): WBPaper00035174; WBPaper00044605; WBPaper00065640
- dop-3 (Dopamine receptor 3): WBPaper00044605
- dkf-2 (Serine/threonine-protein kinase dkf-2): WBPaper00035080
- del-3 (DEgenerin Like): WBPaper00055961
- ntc-1 (Nematocin): WBPaper00041683; WBPaper00041684
- aho-3 (Alpha/beta hydrolase domain-containing protein aho-3): WBPaper00040997
- glr-7 (GLutamate Receptor family (AMPA)): WBPaper00004567
- gpa-18 (G Protein, Alpha subunit): WBPaper00060815
- flp-4 (FMRF-Like Peptide): WBPaper00024197; WBPaper00044605
- ceh-2 (Homeobox protein ceh-2): WBPaper00005973; WBPaper00060123; WBPaper00060815
- eat-4 (Major facilitator superfamily (MFS) profile domain-containing protein;putative vesicular glutamate transporter eat-4): WBPaper00003349
- ser-2 (G-protein coupled receptors family 1 profile domain-containing protein;Tyramine receptor Ser-2): WBPaper00006180
- rig-3 (Neuronal immunoglobulin domain-containing protein rig-3): WBPaper00033047
- tyra-2 (Tyramine receptor tyra-2): WBPaper00057066; WBPaper00026606
- ceh-34 (Homeobox protein ceh-34): WBPaper00037049; WBPaper00060123
- hst-3.1 (Sulfotransferase domain-containing protein): WBPaper00041895
- glr-8 (Ionotropic glutamate receptor L-glutamate and glycine-binding domain-containing protein): WBPaper00004567; WBPaper00060815
- tbx-2 (T-box protein 2): WBPaper00006381
- mgl-3 (G-protein coupled receptors family 3 profile domain-containing protein): WBPaper00032082; WBPaper00044605; WBPaper00046658; 1 more
- ptps-1 (Putative 6-pyruvoyl tetrahydrobiopterin synthase): WBPaper00044605
- pezo-1 (Piezo-type mechanosensitive ion channel component 1): WBPaper00062168
- egl-18 (Putative transcription factor egl-18): WBPaper00053860
- ins-1 (Insulin-like peptide INSL5): WBPaper00004623; WBPaper00028757; WBPaper00062350
- bas-1 (Aromatic-L-amino-acid decarboxylase): WBPaper00024422; WBPaper00060815
- ckr-1 (G-protein coupled receptors family 1 profile domain-containing protein): WBPaper00062141
- unc-47 (Vesicular GABA transporter): WBPaper00050266
- nlp-18 (Neuropeptide-Like Protein): WBPaper00004975
- egl-46 (Transcription factor egl-46): WBPaper00053860
- unc-103 (Cyclic nucleotide-binding domain-containing protein;Potassium voltage-gated channel unc-103): WBPaper00027020
- ced-3 (Cell death protein 3 subunit p17): WBPaper00048973
- npr-6 (G-protein coupled receptors family 1 profile domain-containing protein): WBPaper00045974
- tsp-17 (Tetraspanin-17): WBPaper00046082
- dkf-1 (Serine/threonine-protein kinase dkf-1): WBPaper00027322
- scd-2 (ALK tyrosine kinase receptor homolog scd-2): WBPaper00044605
- unc-9 (Innexin;Innexin unc-9): WBPaper00034741
- flp-34 (FMRF-Like Peptide): WBPaper00059878
- nlp-19 (Neuropeptide-Like Protein): WBPaper00004975
- plr-1 (putative E3 ubiquitin-protein ligase plr-1): WBPaper00044679
- rig-6 (Contactin rig-6): WBPaper00033047
- mgl-1 (G-protein coupled receptors family 3 profile domain-containing protein;putative metabotropic glutamate receptor mgl-1): WBPaper00032082; WBPaper00044605; WBPaper00046658; 2 more
- ttx-3 (LIM/homeobox protein ttx-3): WBPaper00044605; WBPaper00060123
- tph-1 (Biopterin-dependent aromatic amino acid hydroxylase family profile domain-containing protein): WBPaper00003903; WBPaper00003783; WBPaper00028350; 6 more
- cat-1 (Major facilitator superfamily (MFS) profile domain-containing protein): WBPaper00003348
- mod-5 (Transporter): WBPaper00038521

Genes expressed here: WBPaper00060123 (14):
- zfh-2 (Zinc Finger and Homeobox;Zinc finger homeobox protein 4;Zinc finger protein)
- ceh-48 (One cut domain family member)
- ceh-58 (Homeobox domain-containing protein)
- ceh-100 (Homeobox domain-containing protein)
- ceh-82 (Homeobox domain-containing protein)
- ceh-74 (Homeobox domain-containing protein)
- ceh-30 (Homeobox protein ceh-30)
- ceh-38 (Homeobox protein ceh-38;One cut domain family member)
- ceh-88 (Homeobox domain-containing protein)
- ceh-89 (Homeodomain-only protein)
- ceh-44 (Homeobox protein cut-like ceh-44)
- ceh-21 (Homeobox protein ceh-21)
- ceh-41 (Homeobox domain-containing protein)
- ceh-39 (Homeobox protein ceh-39)
